Gene list: cell differentiation variant
Species: Caenorhabditis elegans
Database: WormEnrichr library Phenotype AutoRIF Predicted zscore
Set type: genes predicted for the term from their co-expression with genes already linked to it

Genes (200):
hcp-6 pig-1 E02D9.1 sorf-1 eya-1 copz-1 ced-9 inx-3 cav-1 R11G1.7 wdr-5.1 T05H4.11 aly-3 F33H2.3 C01G6.3 F27C1.4 C07D10.5 unc-37 ceh-58 C40A11.4 snfc-5 swsn-7 gfl-1 taf-12 F22B5.10
hil-2 nrd-1 Y69A2AR.28 his-24 rnp-4 lbp-1 arf-1 F52D10.2 par-2 tres-1 rnp-2 rsp-2 F48F7.6 T05H10.4 ceh-86 arrd-1 T09B4.5 elb-1 dhhc-1 cdk-4 hlh-2 bir-1 hmg-1.2 kle-2 lsm-1
snr-4 Y82E9BR.17 cec-5 rtfo-1 inx-2 swan-1 hel-1 unc-59 mcm-7 mag-1 elof-1 bub-3 lin-37 ubc-3 pola-1 C09E7.4 fbxc-51 C35E7.5 attf-2 swsn-2.2 pabp-2 ubc-16 ZK484.3 rsp-6 C16C10.4
ash-2 sam-4 C05D9.7 tsp-21 cec-8 bath-9 C06E2.5 C36B1.14 htz-1 zen-4 cdl-1 top-2 C06E1.1 rpb-6 dscc-1 C02B10.4 kbp-2 EEED8.15 sto-1 lsy-22 his-72 snr-2 efl-1 unc-84 erh-2
lin-53 gei-4 C40A11.2 lgg-1 dnj-23 citk-1 hrpr-1 Y42H9AR.4 swsn-6 cks-1 T26C12.3 cfim-1 hst-6 cdt-1 mig-14 bud-31 mrg-1 hil-3 tba-1 sys-1 set-1 F54D5.5 bra-2 dpy-30 ZK1053.4
let-418 smo-1 F25H2.4 swsn-1 rpb-7 ung-1 psf-3 cht-1 sms-2 alg-2 mis-12 bra-1 crn-1 C08F1.10 rnp-3 rfc-3 Y4C6B.1 ska-1 pen-2 mbk-2 cdc-14 chdp-1 die-1 sex-1 nrde-3
top-1 ced-4 ani-1 F53H1.4 snrp-3 T23C6.4 cec-4 nono-1 cya-1 hmg-11 hrpa-1 rsp-4 penr-1 atz-1 AH9.3 lin-54 nova-1 T19H12.2 snr-3 R09F10.3 tost-1 F12F6.1 panl-3 ttb-1 T24B8.3
hrpf-2 lido-9 K05C4.7 jmjd-2 dpff-1 jhdm-1 ham-3 bet-2 fbxc-40 cyb-1 hpl-2 skr-21 pcn-1 swsn-4 cdc-25.2 memb-1 hmg-1.1 ccr-4 pbrm-1 cyk-4 tam-1 apc-11 asd-1 C39B5.2 F33E2.5
